# Endometrial stromal sarcoma ORPHA:213711

Organism: Homo sapiens
Source: Enrichr library Orphanet Augmented 2021
Set type: genes associated with a disease
Resource: http://www.orphadata.org/

Genes (105):
- LRRC37A17P (leucine rich repeat containing 37 member A17, pseudogene)
- PAFAH1B1 (platelet activating factor acetylhydrolase 1b regulatory subunit 1)
- TRIP12 (thyroid hormone receptor interactor 12)
- GTF3C4 (general transcription factor IIIC subunit 4)
- CNOT6 (CCR4-NOT transcription complex subunit 6)
- NUTM2D (NUT family member 2D)
- ACIN1 (apoptotic chromatin condensation inducer 1)
- CAPRIN1 (cell cycle associated protein 1)
- SENP3 (SUMO specific peptidase 3)
- RALGAPB (Ral GTPase activating protein non-catalytic subunit beta)
- YEATS2 (YEATS domain containing 2)
- QSER1 (glutamine and serine rich 1)
- SUZ12 (SUZ12 polycomb repressive complex 2 subunit)
- TCF20 (transcription factor 20)
- DDX42 (DEAD-box helicase 42)
- USP34 (ubiquitin specific peptidase 34)
- BAZ1B (bromodomain adjacent to zinc finger domain 1B)
- CEP170 (centrosomal protein 170)
- ANKRD17 (ankyrin repeat domain 17)
- SPECC1L (sperm antigen with calponin homology and coiled-coil domains 1 like)
- IPO8 (importin 8)
- PDS5A (PDS5 cohesin associated factor A)
- XPO7 (exportin 7)
- CDK12 (cyclin dependent kinase 12)
- ZBTB12 (zinc finger and BTB domain containing 12)
- CHAMP1 (chromosome alignment maintaining phosphoprotein 1)
- SRCAP (Snf2 related CREBBP activator protein)
- MCM3AP (minichromosome maintenance complex component 3 associated protein)
- NUP153 (nucleoporin 153)
- NUTM2B (NUT family member 2B)
- PRPF8 (pre-mRNA processing factor 8)
- KPNB1 (karyopherin subunit beta 1)
- JAZF1 (JAZF zinc finger 1)
- POM121 (POM121 transmembrane nucleoporin)
- RBM12 (RNA binding motif protein 12)
- CNOT1 (CCR4-NOT transcription complex subunit 1)
- ICE1 (interactor of little elongation complex ELL subunit 1)
- YLPM1 (YLP motif containing 1)
- POLR2A (RNA polymerase II subunit A)
- TASOR2 (transcription activation suppressor family member 2)
- ZKSCAN8 (zinc finger with KRAB and SCAN domains 8)
- HNRNPUL1 (heterogeneous nuclear ribonucleoprotein U like 1)
- UBAP2L (ubiquitin associated protein 2 like)
- MIB1 (MIB E3 ubiquitin protein ligase 1)
- CAMSAP1 (calmodulin regulated spectrin associated protein 1)
- MED1 (mediator complex subunit 1)
- AP2B1 (adaptor related protein complex 2 subunit beta 1)
- SON (SON DNA and RNA binding protein)
- WNK1 (WNK lysine deficient protein kinase 1)
- HNRNPL (heterogeneous nuclear ribonucleoprotein L)
- SCAF8 (SR-related CTD associated factor 8)
- CHD4 (chromodomain helicase DNA binding protein 4)
- PUM2 (pumilio RNA binding family member 2)
- CRAMP1 (cramped chromatin regulator 1)
- UBR4 (ubiquitin protein ligase E3 component n-recognin 4)
- PRRC2B (proline rich coiled-coil 2B)
- XPO1 (exportin 1)
- TNPO2 (transportin 2)
- HUWE1 (HECT, UBA and WWE domain containing E3 ubiquitin protein ligase 1)
- WDR26 (WD repeat domain 26)
- TMX2P1 (thioredoxin related transmembrane protein 2 pseudogene 1)
- UBR5 (ubiquitin protein ligase E3 component n-recognin 5)
- CHD8 (chromodomain helicase DNA binding protein 8)
- EIF3A (eukaryotic translation initiation factor 3 subunit A)
- TRRAP (transformation/transcription domain associated protein)
- NR2C2 (nuclear receptor subfamily 2 group C member 2)
- BLTP2 (bridge-like lipid transfer protein family member 2)
- IPO7 (importin 7)
- HCFC1 (host cell factor C1)
- NUFIP2 (nuclear FMR1 interacting protein 2)
- TAF1 (TATA-box binding protein associated factor 1)
- GPR75 (G protein-coupled receptor 75)
- DYNC1H1 (dynein cytoplasmic 1 heavy chain 1)
- YWHAE (tyrosine 3-monooxygenase/tryptophan 5-monooxygenase activation protein epsilon)
- TAOK1 (TAO kinase 1)
- ILF3 (interleukin enhancer binding factor 3)
- SNRNP200 (small nuclear ribonucleoprotein U5 subunit 200)
- ANKRD52 (ankyrin repeat domain 52)
- PRR12 (proline rich 12)
- INCENP (inner centromere protein)
- PIKFYVE (phosphoinositide kinase, FYVE-type zinc finger containing)
- KHSRP (KH-type splicing regulatory protein)
- EP400 (E1A binding protein p400)
- TOPBP1 (DNA topoisomerase II binding protein 1)
- SUPT6H (SPT6 homolog, histone chaperone and transcription elongation factor)
- SPEN (spen family transcriptional repressor)
- ZC3H4 (zinc finger CCCH-type containing 4)
- ZNF609 (zinc finger protein 609)
- ZMYM4 (zinc finger MYM-type containing 4)
- USP24 (ubiquitin specific peptidase 24)
- UBP1 (upstream binding protein 1)
- RFX7 (regulatory factor X7)
- CKAP5 (cytoskeleton associated protein 5)
- USP22 (ubiquitin specific peptidase 22)
- PRRC2A (proline rich coiled-coil 2A)
- NUP205 (nucleoporin 205)
- LARP1 (La ribonucleoprotein 1, translational regulator)
- TAF15 (TATA-box binding protein associated factor 15)
- DHX9 (DExH-box helicase 9)
- UBXN7 (UBX domain protein 7)
- USP7 (ubiquitin specific peptidase 7)
- RABEP1 (rabaptin, RAB GTPase binding effector protein 1)
- NUTM2A (NUT family member 2A)
- UBQLN1 (ubiquilin 1)
- RANBP2 (RAN binding protein 2)
